# positive regulation by virus of viral protein levels in host cell

Organism: Mus musculus
Source: Gene Ontology annotations
Aspect: biological process
Evidence codes: IEA electronic annotation; ISO sequence orthology

Any process where the infecting virus increases the levels of viral proteins in a cell.

Genes annotated directly (4):
- Ddb1 (damage specific DNA binding protein 1): involved in, IEA; ISO
- Hacd3 (3-hydroxyacyl-CoA dehydratase 3): involved in, IEA; ISO
- Stau1 (staufen double-stranded RNA binding protein 1): involved in, ISO
- Tbc1d20 (TBC1 domain family, member 20): involved in, IEA; ISO

Identifier: GO:0046726
Synonyms: positive regulation of viral protein levels; up regulation of viral protein levels in host cell; up-regulation of viral protein levels in host cell; upregulation of viral protein levels in host cell
Parent terms: is a regulation by virus of viral protein levels in host cell; is a positive regulation of viral process
